CTD Gene-Chemical Interactions
Organism: Homo sapiens
Source: Harmonizome
Chemical-gene interactions curated from literature

TSHB (Thyroid Hormones; Any hormone produced by the thyroid gland (Chemical Entities of Biological Interest Ontology, CHEBI_60311))
FOSL1, ORM1, PHEX, RAD51AP1, VEGFA (Sorbic Acid; A hexadienoic acid with double bonds at C-2 and C-4; it has four geometrical isomers, of which the trans,trans-form is naturally occurring. (Chemical Entities of Biological Interest Ontology, CHEBI_35962))
AKT1, GSK3B, MAPK8, NPPB, PRKCD, PRKCE (2-((2-piperidin-1-ylethyl)thio)quinazolin-4(3H)-one)
TNF (microcrystalline cellulose)
AKR1C1, PTGS2 (prostaglandin G2; A prostaglandins G that has formula C20H32O6. (Chemical Entities of Biological Interest Ontology, CHEBI_27647))
CASP3, CDK2, CDKN1A, TIAL1 (2-aziridin-1-yl-3-((2-((2-(3-aziridin-1-yl-1,4-dioxo-1,4-dihydronaphthalen-2-yl)thio)ethoxy)ethyl)thio)naphthoquinone)
GAD1, PDXK (pyridoxal phosphate gamma-glutamyl hydrazone)
HTR1A (technetium 99m tricarbonyl 4-((2-methoxyphenyl)piperazin-1-yl)dithioformate)
F10 ((2S)-2-(4-(((3S)-1-acetimidoyl-3-pyrrolidinyl)oxy)phenyl)-3-(7-amidino-2-naphtyl)propanoic acid)
ANO1, ANO6 (digallic acid; A gallate ester that has formula C14H10O9. (Chemical Entities of Biological Interest Ontology, CHEBI_30814))
BAX, BCL2, PRKCE, TNF (N''-cyano-N-(6-amino-3,4-dihydro-3-hydroxy-2-methyl-2-dimethoxymethyl-2H-benzopyran-4-yl)-N'-benzylguanidine)
IGF1, RPS6KB1 (2-(methylamino)isobutyric acid)
CLEC7A, IL10, IL12B, IL2, MAPK1, MAPK3 (glucan phosphate)
CYP11B2, PRL, SOD2 (adrenocorticotropin zinc)
MLNR (N-(3-fluorophenyl)-1-((4-(((3S)-3-methyl-1-piperazinyl)methyl)phenyl)acetyl)-4-piperidinamine)
FBP2 (N,N'-((5-(2-amino-5-(2-methylpropyl)-4-thiazolyl)-2-furanyl)phosphinylidene)bis(alanine) diethyl ester)
PFKM (fructose 2,6-diphosphate)
CYP2B6, CYP2C19, CYP2C9, CYP3A4, PON1 (2-oxo-clopidogrel)
PTGS2, TAC1 (dragon's blood)
ADORA2A (phosphoric acid mono-(2-(4-(3,3-dimethylbutyrylamino)-3,5-difluorobenzoylimino)thiazol-3-ylmethyl) ester)
GALE, GPR17, UXS1 (Uridine Diphosphate Glucose)
AHR, CYP1A1, CYP1A2, CYP2E1 (alpha-hederin)
OPRD1 (N,N-diallyl-tyrosyl-alpha-aminoisobutyric acid-phenylalanyl-leucine)
LHB, PCNA (Alpha-Amanitin; A heterodetic cyclic peptide consisting of eight amino acid residues and containing a thioether bridge between a cysteine and a tryptophan residue. It is found in a number of poisonous mushrooms, including Amanita phalloides (the death cap), Galerina marginata, and and Conocybe filaris. (Chemical Entities of Biological Interest Ontology, CHEBI_37415))
PANX1, SLC19A1 (4-Acetamido-4'-isothiocyanatostilbene-2,2'-disulfonic Acid)
MAPK1, MAPK14, MAPK3, NFKBIA, RELA (zinc sulfide)
RXRA (adrenic acid)
AKT1, EPHX2, FGF2, RPS6KB1 (14,15-epoxy-5,8,11-eicosatrienoic acid)
GSTA1, GSTA2, GSTM1, GSTP1 (5-S-glutathionyl-alpha-methyldopa)
CHUK, IKBKB (N,N'-bis(2-hydroxybenzyl)ethylenediamine-N,N'-diacetic acid)
